MP_ENLARGED_INTERPARIETAL_BONE
Mus musculus, MSigDB 2026.2.Mm, Mammalian Phenotype Ontology

increased size of the bone of the cranium that lies above and anterior to the occipital bone in some mammals

Exact source: MP:0004386

Members (7):
Cacna1s Dnmt3b Fgfr3 Nell1 Npr2 Spry2 Twist1
